Organism: Mus musculus
Source: Alliance of Genome Resources curated wild-type expression
Aspect: anatomical structure

Genes expressed here (13):
- Cdh1 (cadherin 1): (TS26, immunohistochemistry) PMID:32179912
- Col18a1 (collagen, type XVIII, alpha 1): (TS23, RNA in situ)
- Ctnnb1 (catenin beta 1): (TS28, RNA in situ); (TS26, immunohistochemistry) PMID:32179912
- Ezr (ezrin): (TS26, immunohistochemistry) PMID:32179912
- Kpna2 (karyopherin subunit alpha 2): (TS23, RNA in situ)
- Mki67 (antigen identified by monoclonal antibody Ki 67): (TS26, immunohistochemistry) PMID:32179912
- Pparg (peroxisome proliferator activated receptor gamma): (TS26, immunohistochemistry) PMID:40167323; (TS28, immunohistochemistry) PMID:40167323; 2 more
- S100a1 (S100 calcium binding protein A1): (TS26, RNA in situ) PMID:35648290; (TS28, RNA in situ) PMID:35648290; 4 more
- Shh (sonic hedgehog signaling molecule): (TS23, RNA in situ)
- Tjp1 (tight junction protein 1): (TS26, immunohistochemistry) PMID:32179912
- Upk1b (uroplakin 1B): (TS22, immunohistochemistry) PMID:35648290; (TS23, immunohistochemistry) PMID:35648290; 10 more
- Upk3b (uroplakin 3B): (TS26, RNA in situ) PMID:32179912
- Wnt4 (WNT family member 4): (TS23, RNA in situ)

Structure: superficial cell layer of ureter
Identifier: EMAPA:28588
Parent terms: part of urothelium of ureter
